Organism: Mus musculus
Source: MSigDB 2026.2.Mm, GO molecular function

Members (7):
Hsd3b1, Hsd3b2, Hsd3b3, Hsd3b4, Hsd3b5, Hsd3b6, Hsd3b9

Set: GOMF_3_BETA_HYDROXY_DELTA5_STEROID_DEHYDROGENASE_NADPLUS_ACTIVITY
3-beta-hydroxy-Delta5-steroid dehydrogenase (NAD+) activity
Exact source: GO:0003854
